Organism: Sus scrofa
Source: Gene Ontology annotations
Aspect: molecular function
Evidence codes: IBA biological aspect of ancestor; IEA electronic annotation

Genes annotated directly (6):
- COMMD1 (copper metabolism domain containing 1): enables, IEA
- NEDD4 (NEDD4 E3 ubiquitin protein ligase): enables, IBA; IEA
- NEDD4L (NEDD4 like E3 ubiquitin protein ligase): enables, IBA; IEA
- PCSK9 (proprotein convertase subtilisin/kexin type 9): enables, IEA
- SCN1B: enables, IBA
- SCN3B: enables, IBA

GO term: sodium channel inhibitor activity
Binds to and stops, prevents, or reduces the activity of a sodium channel.
Identifier: GO:0019871
Parent terms: is a ion channel inhibitor activity; is a sodium channel regulator activity
